PMC10363146-41598 2023 38681 MOESM1 ESM.pdf-380-ZNF584 ZNF584
Homo sapiens, Enrichr library Rummagene transcription factors

Study: PMC10363146
Set type: gene sets mined from supplementary tables of open-access papers
Resource: https://rummagene.com/

Genes (15):
- ARSG (arylsulfatase G)
- CPA1 (carboxypeptidase A1)
- EEF1B2 (eukaryotic translation elongation factor 1 beta 2)
- FBXO22 (F-box protein 22)
- GPR26 (G protein-coupled receptor 26)
- KCNIP3 (potassium voltage-gated channel interacting protein 3)
- LRCH1 (leucine rich repeats and calponin homology domain containing 1)
- LRRC73 (leucine rich repeat containing 73)
- RNF41 (ring finger protein 41)
- RPS25 (ribosomal protein S25)
- RPS26 (ribosomal protein S26)
- RPS26P11 (ribosomal protein S26 pseudogene 11)
- TAGLN (transgelin)
- TANK (TRAF family member associated NFKB activator)
- TENT2 (terminal nucleotidyltransferase 2)
